16288205-GeneTable4
Homo sapiens, Harmonizome dataset GeneSigDB Published Gene Signatures

Study: PMID:16288205
Link: http://genesigdb.org/genesigdb/signaturedetail.jsp?signatureId=16288205-GeneTable4
Set type: PubMedID
Association: gene-PubMedID associations by PubMedID of publication reporting gene signature
Measurement: association by data aggregation

Genes (176):
ACSL1, ADAMTS12, ADGRF1, AK5, AKR1B10, ALPK2, APLP1, APRT, ARHGAP17, ARHGEF40, ARNT2, ATP1A1, BCAT1, BDNF, BLNK, BSPRY, C1orf116, C6orf132, CBLC, CCDC74A, CCNL1, CD24P4, CD99, CDC50B, CDH1,
CDH3, CDS1, CIBAR1P1, CKMT1A, CLCA2, CMTM3, CNKSR3, COL6A2, COX5B, CRB3, CRYBG1, DMAC1, DMKN, DPY19L1, DRAM2, DSG3, DUSP16, EDIL3, EHF, ELF1, ELF3, ELMO3, EMC10, ENTPD2, EPB41L4A,
EPHA1, ESRP1, ESRP2, F11R, FAM171A1, FBXL7, FGFBP1, FLNC, FOSB, FOXO3, FXYD3, FZD2, GAREM1, GFPT2, GJB3, GNG11, GRAMD2A, GRB10, GRHL2, GRK5, GSN, GULP1, HOOK2, IL11, IRF6,
ITGB6, ITPA, KCNK1, KIAA0040, KIF3C, KLF2, KLK5, KLK6, KRT15, KRT16, KRT5, LAD1, LCN2, LIMK2, LITAF, LOXL2, MACC1, MAF, MAL2, MAP1B, MARVELD2, MB21D2, MBNL3, MIR205, MMP16,
MPP7, MPZL3, MUC1, MYO5B, NHSL3, NUAK1, OSER1, OVOL1, OVOL2, PDZK1IP1, PFKP, PKP3, PNMA2, PPL, PPP1R14C, PROM2, PRR15L, PRRG4, PRSS8, PTPN6, RAB25, RBL2, RBM24, RGS7, RHOD,
RNF144B, RNF182, RNF39, RNF43, RTKN, S100A14, S100A8, S100P, SCG2, SCNN1A, SEMA3A, SERPINA3, SERPINB5, SETD6, SH2B3, SH2D3A, SH3YL1, SHOX2, SKIC8, SLC11A2, SLC49A4, SLPI, SPATA20, SPINT1, SPINT2,
SSH3, ST14, STEAP4, STRADB, SUSD6, SYTL1, TACSTD2, TC2N, TLCD1, TMEM134, TMEM183A, TMEM191A, TMEM87A, TNIP1, TRAF3, TRIM29, TRIO, TSC22D3, TSTD1, TTC28, TUBB2A, UTRN, ZCCHC24, ZEB1, ZFP36,
ZNF165
